Organism: Homo sapiens
Source: MSigDB C2, Enrichment Map gene sets

Genes (18):
ARHGAP1 ARHGAP4 ARHGAP5 ARHGEF1 ARHGEF11 ARHGEF5 BAIAP2 LIMK1 MYL2 OPHN1 PFN1 PIP5K1A PIP5K1B RHOA ROCK1 sm-M20 TLN1 VCL

Pathway: BIOCARTA_RHO_PATHWAY
